Set: TOV-21G
Species: Homo sapiens
Database: Harmonizome dataset Sanger Dependency Map Cancer Cell Line Proteomics
Description: cell line derived from Ovarian Carcinoma Tumour (Cell Model Passports, SIDM01169)
Link: https://cellmodelpassports.sanger.ac.uk/passports/SIDM01169
Set type: cell line
Association: gene-cell line associations by differential expression of genes across cell lines
Measurement: protein expression by mass spectrometry

Higher abundance (98):
ACADSB ACOT9 ADAM9 ALB ANK2 ANXA4 AP2A2 APEH ARSB ATP11A C11orf16 CAMK2G CAPZA2 CDC42BPB CDC50A COBLL1 CRYZ CUL4B DCPH1 DLGAP5 DNAJB4 EGLN1 EHD1 EHD3 ENDOG
FARP1 FAS FLRT3 GBF1 GCC1 GEMIN6 GGT7 GLS GNAQ GOLGA1 GOT1 GPC4 HDAC3 HELZ HKDC1 HOXA10 HSPA4L IFI16 IL17RA INIP ITGAV KIF1C KRT73 LANCL1 LINC00919
LNPEP LOC100421265 LOC105375484 MAP4K4 MCU MICU1 MMP1 NEDD4L NFKB2 NOP53 OBSL1 OGDHL PARD3 PCBD1 PCBP3 PFKP PHLDB1 PI4K2A PITPNA PLEKHA1 PNPLA6 PPME1 PPP1R10 QSER1 RAB4A
RAB9A RAPH1 RHOB ROCK2 SCIN SLC12A4 SLCO4A1 SORBS3 SPRY1 STXBP5 TBC1D10A TBC1D9B TCF25 TMEM123 TMEM9 TPST1 UBTD1 UBXN6 USP24 VPS26A VPS29 WDR48 ZBTB10

Lower abundance (96):
ABCC3, ABCC5, ACSL5, ACTL6A, AFF1, AK2, ATP2B3, BTAF1, CCDC137, CDC34, CEBPZOS, CEP97, CLDN3, CMSS1, CNNM4, COPD2, CRNKL1, CTU2, DHX33, DKC1, ECSIT, ELF2, ERH, ERO1B, EXOSC8,
EXOSC9, FBXO30, GDE1, GLMP, GRIPAP1, GRWD1, GTF3C1, GTF3C4, GTPBP3, HAO2, HAUS1, HSP90AB4P, KRI1, LAMB2, LCLAT1, LOC442389, LRBA, LSG1, LTN1, MAP3K7, MCAT, MDN1, MED18, MRM1, MYH9,
NCAPH2, NDUFAB1, NHP2, NSUN2, NT5C3B, NUCLEOLIN, OSBPL11, OTULIN, PCDH1, PKMYT1, PPP2R5C, PRDM15, PRPF19, PRR3, RAB14, RASSF2, RBM39, RBM42, RBM6, RPL32, RPL36A, RRP15, SLC29A1, SLC6A16, SMARCE1,
SNX15, SPINT1, SRP19, STARD7, STRBP, SYMPK, TAF8, TIMMDC1, TMEM165, TMEM87A, TRIM4, U2AF2, USP36, UTP15, VMA21, WDR75, WDR82, ZC3H4, ZMYND8, ZNF318, ZRANB2
